GO term: DNA replication, synthesis of primer
Species: Dictyostelium discoideum
Database: Gene Ontology annotations
Description: The synthesis of a short nucleotide polymer using one strand of unwound DNA as a template. The product is usually a RNA molecule between 4-15 nucleotides long that provides a free 3'-OH that can be extended by DNA-directed DNA polymerases. In certain conditions, for example in response to DNA damage, some primases synthesize a DNA primer.
Identifier: GO:0006269
Parent terms: is a RNA biosynthetic process; part of DNA-templated DNA replication
Aspect: biological process
Evidence codes: IBA biological aspect of ancestor; IEA electronic annotation; ISS sequence or structural similarity

Genes annotated directly (3):
- DDB_G0288209 (T7-like mitochondrial DNA helicase): involved in, IEA
- polA3 (DNA polymerase alpha primase subunit): acts upstream of or within, ISS | involved in, IEA; IBA
- DDB_G0285853 (DNA polymerase alpha primase subunit): acts upstream of or within, ISS | involved in, IEA; IBA
